# BIOCARTA_TCAPOPTOSIS_PATHWAY

Organism: Homo sapiens
Source: MSigDB C2, Enrichment Map gene sets

Genes (5):
CD3E, FASLG, CD3D, CD3G, CCR5
